Disease: combined oxidative phosphorylation deficiency 1
Species: Rattus norvegicus
Database: Alliance of Genome Resources disease annotations
Description: A combined oxidative phosphorylation deficiency that has material basis in homozygous or compound heterozygous mutation in the GFM1 gene on chromosome 3q25.32.
Identifier: DOID:0111474
Synonyms: COXPD1; early fatal progressive hepatoencephalopathy; GFM1-RELATED CONDITION; hepatoencephalopathy due to combined oxidative phosphorylation defect type 1; hepatoencephalopathy due to COXPD1
Parent terms: is a autosomal recessive disease; is a combined oxidative phosphorylation deficiency; is a hepatic encephalopathy
Evidence codes: IEA electronic annotation

Associated genes (1):
- Gfm1 (G elongation factor, mitochondrial 1): implicated via orthology, IEA based on GFM1 (Hsa), Gfm1 (Mmu)
